Organism: Drosophila melanogaster
Source: FlyEnrichr library GO Biological Process 2018
Set type: genes annotated to a Gene Ontology biological process

Genes (12):
- CG15306 (uncharacterized protein)
- CG18190 (uncharacterized protein)
- CG2955 (uncharacterized protein)
- CG32371 (uncharacterized protein)
- Eb1 (Eb1)
- Lrrk (Leucine-rich repeat kinase)
- Mst27D (Male specific transcript 27D)
- pav (pavarotti)
- sgg (shaggy)
- sigmar (salivary glands marred)
- TBPH (TAR DNA-binding protein-43 homolog)
- tum (tumbleweed)

Set: regulation of microtubule cytoskeleton organization (GO:0070507)
